IVIC syndrome
Danio rerio, Alliance of Genome Resources disease annotations

A syndrome characterized by radial ray defect of variable severity, mixed congenital hearing loss, mild thrombocytopenia, and external ophthalmoplegia that has material basis in heterozygous mutation in the SALL4 gene on chromosome 20q13.2.

Identifier: DOID:0111381
Synonyms: Instituto Venezolano de Investigaciones Cientificas syndrome; oculo-oto-radial syndrome; oculootoradial syndrome; OORS; radial ray defects, hearing impairment, external ophthalmoplegia, and thrombocytopenia
Parent terms: is a autosomal dominant disease; is a imperforate anus; is a thrombocytopenia; is a syndrome; is a ophthalmoplegia; is a Congenital Hand Deformities; is a Bilateral Hearing Loss
Evidence codes: IEA electronic annotation

Associated genes (1):
- sall4 (spalt-like transcription factor 4): implicated via orthology, IEA based on SALL4 (Hsa)
